Organism: Homo sapiens
Source: Harmonizome dataset CCLE Cell Line Gene Expression Profiles
Set type: cell line
Association: gene-cell line associations by differential expression of gene across cell lines
Measurement: gene expression by microarray

High expression (335):
CREB3L3, SGK2, ITGB4, CDHR2, SLC37A2, NR1H3, CIB1, TAF10, SYS1, SLC15A1, WNK4, LOC284865, ADAMTSL5, ADPRHL1, B3GALT5-AS1, PLA2R1, ALDH3B1, CTDSP1, PRODH2, IL17RE, MMP28, CDHR5, CLIC1, TSPAN3, HMGA1,
SLC22A3, TMEM106B, FKBP8, CCDC196, SLC17A4, MYO15B, TMEM219, NTSR1, PNPLA2, WBP2, TRAF7, NHERF2, STK16, RMDN3, ERLN, PRKAB1, ABCA6, STUB1, B3GNT3, GLYR1, ATP6V0C, PGLS, TNS2, PML, XAB2,
LRRC74A, MAPK11, NAGPA, NR1H2, MIA2, RNPEPL1, CD68, TM4SF20, CIDEC, TMEM37, SLC2A4RG, PBLD, HNF1A, HFE, CDC42EP4, SOX21, SPATS2L, UNC93B1, LOC388942, DNAH3, FOXL2, PPP1R11, CPVL, MRPS6, PKDCC,
PGAP6, BTF3P11, MYRF, JOSD2, ASL, PLSCR4, FAM215A, BLOC1S1, TRIM47, SKAP2, SLC30A1, GCHFR, PKM, PECR, ITPRID2, PDK2, TNK2, KLC4, DDA1, NPAS2, NMUR2, ANXA2P3, C19orf44, SLC67A1, GRIN2D,
MDK, RSPH6A, DOK4, VWA1, SMIM15, LRP5, MVP, INPP1, C6, TM4SF5, BTNL8, ARMC7, ARHGAP23, CDC42EP5, DDAH2, GK2, ABCC3, SOD3, MPG, H2BC5, PPFIBP2, ACP2, PLEKHB2, MRPS35, LY6G5C,
SELENOT, PLCD3, NAA60, STK24, CFHR5, SMIM5, GNPTG, RHO, RETSAT, UNC13D, AKR1C4, PCDH1, ADH1C, CWC25, CLRN3, TSR3, LGR4, OSBPL5, PPP1R14D, PFDN5, ZAR1, CHCHD5, CYSTM1, ABCG5, SMAD6,
POLD4, FCGRT, NDUFB10, CD82, APPL2, TSLIG3C, ACOX1, SH3TC2, VPS52, RNLS, STN1, FAM186B, ZNF579, TULP2, AAAS, PPDPF, AGPAT1, KCTD5, MMEL1, ANTKMT, SLC9D1, ZFPL1, FZD1, BBLN, NGEF,
AP1S1, CEP126, PCBD2, USH1C, F11, FABP4, CIDEB, PCYT2, CFDP1, CTSZ, SLC14A1, ANO3, MUC13, ADAM8, TM4SF4, NR0B2, KCTD2, CARNS1, ANXA4, ADAM3A, IGFBP1, GCKR, FAM234A, COG1, SEPTIN9,
ATP9B, OGFR, DNAJB1, COX6A2, GALC, AP1S3, ORAI3, RNF13, HNF4A, RRAS, HACL2, EYS, CECR3, TCEA2, LOC151484, CASKIN2, QNG1, SLC16A5, DNAJC22, FIZ1, VSX1, CLCN2, KRTAP9-9, ALDH3A1, SFT2D1,
ADAM9, COMMD10, GLTPD2, VRK3, STXBP2, UBAC2, ZNF75A, SPATA20, ASPSCR1, MCRS1, CLEC4GP1, ARHGDIA, CALM3, SLC61A1, NUMB, AKAP14, HGS, GPR35, LINC00475, TMC7, CCDC159, SRC, NDUFB7, SPRED2, LGALS2,
FUT8, LOC643085, TBX6, ATG12, ZFAND3, GPR137, LOC286083, ACE, TMEM248, TRPC5, TMT1B, MAP3K11, RASSF7, ACADS, DNTTIP1, TMEM86B, RARRES1, TAAR3P, S100A10, SIPA1, ACTN4, ZCCHC24, RTN2, LOC100506286, TESC,
FOXI1, PLA2G4C, PTPRH, CCDC47, RAB37, TRIM68, RPE65, LOC285423, TLCD2, ADRM1, OAS1, VASP, TRNP1, NR2F6, ACOT8, CYB5B, NPB, RALB, SEMA4B, DNM2, FOXL1, NAPEPLD, AQP5, LINC00347, ANKRD40CL,
DRD1, TOLLIP, MYG1, CD209, LINC00309, TGOLN2, FTH1, MGAT4B, CES2, TSEN54, TSSC4, DIP2C-AS1, CLPTM1, GAB4, CHIT1, TGFBR2, NGRN, ZNF688, FAM32A, TMED6, ZSWIM3, CHMP2A, TRIM41, SIRT7, AK1,
KLK11, WDR24, ADH1A, SPATA2, LBX1, ERCC8, MRPL38, C12orf75, CSH1, CFAP47

Low expression (233):
SNORA61, MAK, MSL3, ZBTB33, APPL1, PREP, AGTPBP1, DYM, MED17, S100PBP, RBFA, ARK2N, ALMS1, BTF3L4, FMR1, LOC286359, ZXDB, TARS3, SIKE1, WNK1, ERC1, ZYG11B, SLC25A14, FBXO30, ZNF326,
BBS7, UPF3B, FECH, MRE11, DDHD1, STK35, TEX14, ST7-OT4, DENND4B, DCUN1D5, KIAA1210, TRMU, DENND11, CTPS1, NUP58, DHX33, SLC39A6, AIRIM, NARS1, SLC25A17, RAB36, PKNOX1, MIOS, ADNP2, CENATAC,
C2CD5, UBE4A, MOSPD1, TPH1, ZNF133, TBC1D2B, MTCP1, RTN1, ELMOD2, WDR19, GLMN, ELP2, MRPL39, EFCAB7, PHKA2, ZNF445, SPECC1L, LOC100130219, RCC2, MALT1, SNORA25, POTEKP, ACSL1, TTC19, LOH12CR2,
LRPAP1, SORT1, SNTN, IL17B, BTBD6, HPF1, TIMM13, SFI1, CAMSAP1, PDK1, PLA2G12A, KLHL8, IRGM, NVL, FOXJ2, EGFL6, CABS1, HUWE1, NXNL2, RBMX2, CHGB, TMEM131L, POLI, TCEAL7, PRR14L,
HILPDA, DNAJC16, IQCB1, MRPS26, XRCC2, CELSR2, REPS1, PEX1, ZNF275, EIF4G3, RNMT, SH3BP5, SNHG12, VAMP7, LOC100505718, FOXJ3, GLA, KCNE5, HBS1L, GON4L, RIPPLY1, RBM41, IRGQ, DDX52, NKRF,
PANK2, TRMT10A, DDRGK1, SQLE, MYSM1, IER3IP1, SPACA7, PTBP2, ZNF449, YRDC, KRTAP7-1, SRR, NEU1, KDM7A, JAKMIP3, C9orf72, CH25H, SMCHD1, SETD5, CEP295, DDX6, PIN4, ZNF271P, MAN1A2, CMAS,
HAUS1, ZDHHC18, SMARCC1, NR2C2, SMC5, ZNF554, ME2, PAGE1, APOC1P1, AGO3, TMCC1, DFFB, SHPRH, GPT2, HACE1, C1orf52, TRAPPC10, ENTPD7, TPGS2, SERAC1, IPPK, ZNF24, CWF19L2, POLR3F, EPS15,
GNL3, ALK, SIRAL2, ZNF770, HUS1B, LOXL3, MTURN, RASAL3, SLC1A4, TBC1D19, PRCP, ZCCHC2, PRDM15, TOP2B, IRAK1BP1, TAB3, ANAPC4, INTS10, ACAT1, NIN, RTKN2, NAA15, RLF, CDC7, NKAP,
TUT4, ZNF501, ZNF337, FOXE3, NCK2, CC2D1B, TMX3, BSDC1, LTV1, NGLY1, TENM4, MAP7D3, TBC1D20, ZNF74, CRIPAK, MTOR, NCBP3, LIM2, MFHAS1, CCDC77, DKC1, ZBTB21, SLC25A33, RBM6, ABCC5,
ZBED1, LOC93622, C18ORF21, ADPRS, HMGXB4, EDRF1, MIMS1, TMEM234

Gene set: TCCPAN2
cell line derived from pancreas (Cancer Cell Line Encyclopedia)
